NEIL1 (nei like DNA glycosylase 1)
Homo sapiens, TransmiR v3, ChIP-seq

Level 1: binding at a predicted promoter (5):
- hsa-mir-10401
- hsa-mir-3648-1
- hsa-mir-6724-1
- hsa-mir-6724-3
- hsa-mir-8089
